Organism: Sus scrofa
Source: Gene Ontology annotations
Aspect: biological process
Evidence codes: IEA electronic annotation

Genes annotated directly (1):
- LGR4 (leucine rich repeat containing G protein-coupled receptor 4): involved in, IEA

Further genes annotated to more specific terms (7):
AQP1, CD34, NPHS2, OSR1, PDGFRA, PDGFRB, TCF21

GO term: metanephric glomerulus development
The progression of the metanephric glomerulus over time from its initial formation until its mature state. The metanephric glomerulus is a capillary tuft which forms a close network with the visceral epithelium (podocytes) and the mesangium to form the filtration barrier and is surrounded by Bowman's capsule in nephrons of the mature vertebrate kidney, or metanephros.
Identifier: GO:0072224
Synonyms: metanephric glomerular development
Parent terms: is a glomerulus development; part of metanephric nephron development
Child terms with annotated genes: metanephric glomerulus vasculature development (6); metanephric glomerular epithelium development (1); metanephric glomerulus morphogenesis (3)
